MP_ABNORMAL_LUNG_SACCULE_MORPHOLOGY
Mus musculus, MSigDB 2026.2.Mm, Mammalian Phenotype Ontology

any structural anomaly of the transient dilations of the developing alveolar (or transient) ducts, which transform into a transitory alveolar duct as soon as it develops further branches; the last transitory saccule formed on each pathway is a terminal saccule that develops into an alveolar sac after birth

Exact source: MP:0010825

Members (29):
- Fgf18 (fibroblast growth factor 18)
- Shh (sonic hedgehog signaling molecule)
- Tmem38b (transmembrane protein 38B)
- Tgfb3 (transforming growth factor, beta 3)
- Abca3 (ATP-binding cassette, sub-family A member 3)
- Vangl2 (VANGL planar cell polarity 2)
- Zfp148 (zinc finger protein 148)
- Itga8 (integrin alpha 8)
- Zswim8 (zinc finger SWIM-type containing 8)
- Kcnj13 (potassium inwardly-rectifying channel, subfamily J, member 13)
- Cilk1 (ciliogenesis associated kinase 1)
- Trip11 (thyroid hormone receptor interactor 11)
- Dhcr7 (7-dehydrocholesterol reductase)
- Nkx2-1 (NK2 homeobox 1)
- Celsr1 (cadherin, EGF LAG seven-pass G-type receptor 1)
- Mapk6 (mitogen-activated protein kinase 6)
- Lamc1 (laminin, gamma 1)
- Rassf9 (Ras association (RalGDS/AF-6) domain family (N-terminal) member 9)
- Ccn2 (cellular communication network factor 2)
- Nfib (nuclear factor I/B)
- Foxf1 (forkhead box F1)
- Gli2 (GLI-Kruppel family member GLI2)
- Mapk8ip3 (mitogen-activated protein kinase 8 interacting protein 3)
- Adam17 (a disintegrin and metallopeptidase domain 17)
- Hoxa5 (homeobox A5)
- Bmper (BMP-binding endothelial regulator)
- Gata4 (GATA binding protein 4)
- Pthlh (parathyroid hormone-like peptide)
- Stk40 (serine/threonine kinase 40)
